delta1-piperideine-2-carboxylate reductase activity
Gallus gallus, Gene Ontology annotations

Catalysis of the reaction: NADP+ + L-pipecolate = NADPH + delta1-piperideine-2-carboxylate.

Identifier: GO:0047125
Synonyms: D1-piperideine-2-carboxylate reductase activity; delta 1-piperideine-2-carboxylate reductase activity
Parent terms: is a oxidoreductase activity, acting on the CH-NH group of donors, NAD or NADP as acceptor
Aspect: molecular function
Evidence codes: IEA electronic annotation

Genes annotated directly (1):
- CRYM (crystallin mu): enables, IEA
